Organism: Caenorhabditis elegans
Source: Gene Ontology annotations
Aspect: biological process
Evidence codes: IBA biological aspect of ancestor

Genes annotated directly (1):
- dtmk-1 (Thymidylate kinase): involved in, IBA

GO term: dUDP biosynthetic process
The chemical reactions and pathways resulting in the formation of dUDP, deoxyuridine diphosphate (2'-deoxy-5'-uridylyl phosphate).
Identifier: GO:0006227
Synonyms: dUDP anabolism; dUDP biosynthesis; dUDP formation; dUDP synthesis
Parent terms: is a deoxyribonucleoside diphosphate biosynthetic process; is a pyrimidine deoxyribonucleoside diphosphate biosynthetic process; is a pyrimidine deoxyribonucleotide biosynthetic process; is a dUDP metabolic process
